ZNF320 (Homo sapiens): relations recorded in curated interaction databases

ZNF320 interacts with FBLN5 (BioGRID) [PMID 33961781]; GOLGA8A (BioGRID) [PMID 33961781]; KIF20A (BioGRID) [PMID 31586073]; KRTAP10-5 (IntAct/BioGRID) [PMID 25416956]; KRTAP10-7 (IntAct/BioGRID) [PMID 25416956]; LTBP2 (BioGRID) [PMID 33961781]; NOP2 (BioGRID) [PMID 33961781]; NOTCH2 (BioGRID) [PMID 33961781]; PURG (BioGRID) [PMID 33961781]; RBM4B (BioGRID) [PMID 33961781]; RNF4 (BioGRID) [PMID 29180619]; RPL26L1 (BioGRID) [PMID 33961781]; RPL27A (BioGRID) [PMID 33961781]; RPL34 (BioGRID) [PMID 33961781]; RPL4 (BioGRID) [PMID 33961781]; RPL7L1 (BioGRID) [PMID 33961781]; RPLP0 (BioGRID) [PMID 33961781]; RPS19 (BioGRID) [PMID 33961781]; SPANXN2 (BioGRID) [PMID 33961781]; TIMM50 (BioGRID) [PMID 33961781]; TRIM28 (IntAct/BioGRID) [PMID 28514442, 33961781]; YTHDC1 (BioGRID) [PMID 34048709]; ZKSCAN8 (BioGRID) [PMID 33961781]; ZNF460 (BioGRID) [PMID 33961781]; ZNF467 (BioGRID) [PMID 33961781].
ZNF320 interacts with ZNF677 (BioGRID) [PMID 33961781].